Organism: Homo sapiens
Source: Enrichr library DisGeNET
Set type: genes associated with a disease
Resource: https://www.disgenet.org

Genes (66):
- ABCG2 (ATP binding cassette subfamily G member 2 (JR blood group))
- ACTN4 (actinin alpha 4)
- AQP3 (aquaporin 3 (Gill blood group))
- BCL2 (BCL2 apoptosis regulator)
- BLCAP (BLCAP apoptosis inducing factor)
- BMI1 (BMI1 proto-oncogene, polycomb ring finger)
- BRCA1 (BRCA1 DNA repair associated)
- CA9 (carbonic anhydrase 9)
- CAV1 (caveolin 1)
- CCND1 (cyclin D1)
- CCR4 (C-C motif chemokine receptor 4)
- CDKN2A (cyclin dependent kinase inhibitor 2A)
- CENPH (centromere protein H)
- DNAJB7 (DnaJ heat shock protein family (Hsp40) member B7)
- ERBB3 (erb-b2 receptor tyrosine kinase 3)
- EZH2 (enhancer of zeste 2 polycomb repressive complex 2 subunit)
- FADD (Fas associated via death domain)
- FAM168A (family with sequence similarity 168 member A)
- FAS (Fas cell surface death receptor)
- FASLG (Fas ligand)
- FLT1 (fms related receptor tyrosine kinase 1)
- FOXO1 (forkhead box O1)
- FPR2 (formyl peptide receptor 2)
- FRA2C (fragile site, aphidicolin type, common, fra(2)(p24.2))
- GOLPH3 (golgi phosphoprotein 3)
- HIF1A (hypoxia inducible factor 1 subunit alpha)
- HMGA2 (high mobility group AT-hook 2)
- IGFBP7 (insulin like growth factor binding protein 7)
- ILK (integrin linked kinase)
- JAG2 (jagged canonical Notch ligand 2)
- LGALS3 (galectin 3)
- MALAT1 (metastasis associated lung adenocarcinoma transcript 1)
- MAU2 (MAU2 sister chromatid cohesion factor)
- MIR15B (microRNA 15b)
- MIR200B (microRNA 200b)
- MIR21 (microRNA 21)
- MIR491 (microRNA 491)
- MIR493 (microRNA 493)
- MIR494 (microRNA 494)
- MMP20 (matrix metallopeptidase 20)
- MMP25 (matrix metallopeptidase 25)
- MMP8 (matrix metallopeptidase 8)
- MTDH (metadherin)
- MYBPH (myosin binding protein H)
- MYCBP (MYC binding protein)
- NANS (N-acetylneuraminate synthase)
- NOTCH1 (notch receptor 1)
- PDCD4 (programmed cell death 4)
- PFDN5 (prefoldin subunit 5)
- PIK3CA (phosphatidylinositol-4,5-bisphosphate 3-kinase catalytic subunit alpha)
- PRL (prolactin)
- PROS1 (protein S)
- PTEN (phosphatase and tensin homolog)
- PYM1 (PYM1 exon junction complex associated factor)
- RAB1A (RAB1A, member RAS oncogene family)
- SGK1 (serum/glucocorticoid regulated kinase 1)
- SHH (sonic hedgehog signaling molecule)
- SP1 (Sp1 transcription factor)
- STAT3 (signal transducer and activator of transcription 3)
- TGFBI (transforming growth factor beta induced)
- TIMM8A (translocase of inner mitochondrial membrane 8A)
- TP53 (tumor protein p53)
- TRIM27 (tripartite motif containing 27)
- TSPAN31 (tetraspanin 31)
- VEGFA (vascular endothelial growth factor A)
- ZEB1 (zinc finger E-box binding homeobox 1)

Gene list: Tongue Carcinoma
